Structure: pectoralis major
Species: Mus musculus
Database: Alliance of Genome Resources curated wild-type expression
Identifier: EMAPA:18179
Parent terms: is a pectoralis
Aspect: anatomical structure

Genes expressed here (11):
- Acyp2 (acylphosphatase 2, muscle type): (TS23, RNA in situ) PMID:21267068
- Btbd3 (BTB domain containing 3): (TS23, RNA in situ) PMID:21267068
- Chrng (cholinergic receptor, nicotinic, gamma polypeptide): (TS23, RNA in situ) PMID:21267068
- Cldn11 (claudin 11): (TS23, RNA in situ) PMID:21267068
- Foxo1 (forkhead box O1): (TS26, knock-in reporter) PMID:21397048
- Gpr83 (G protein-coupled receptor 83): (TS23, RNA in situ) PMID:21267068
- Pitx2 (paired-like homeodomain transcription factor 2): (TS23, RNA in situ) PMID:21267068
- Pygm (muscle glycogen phosphorylase): (TS23, RNA in situ) PMID:21267068
- Sema6b (sema domain, transmembrane domain (TM), and cytoplasmic domain, (semaphorin) 6B): (TS22, RNA in situ) PMID:9361278
- Syt1 (synaptotagmin I): (TS23, RNA in situ) PMID:21267068
- Tmem14c (transmembrane protein 14C): (TS23, RNA in situ) PMID:21267068
